# inositol-5-diphosphate-1,2,3,4,6-pentakisphosphate diphosphatase activity

Organism: Macaca mulatta
Source: Gene Ontology annotations
Aspect: molecular function
Evidence codes: IBA biological aspect of ancestor; IEA electronic annotation

Catalysis of the reaction: 5-diphospho-1D-myo-inositol 1,2,3,4,6-pentakisphosphate + H2O = 1D-myo-inositol 1,2,3,4,5,6-hexakisphosphate + phosphate + H+.

Genes annotated directly (4):
- LOC695959 (diphosphoinositol polyphosphate phosphohydrolase 3-beta): enables, IBA; IEA
- NUDT10 (nudix hydrolase 10): enables, IBA; IEA
- NUDT3 (nudix hydrolase 3): enables, IBA
- NUDT4 (nudix hydrolase 4): enables, IBA

Identifier: GO:0052845
Parent terms: is a inositol diphosphate pentakisphosphate diphosphatase activity
